Disease: Atypical dentin dysplasia due to SMOC2 deficiency
Species: Homo sapiens
Database: Orphanet rare diseases and associated genes
Description: A rare, genetic, dentin dysplasia disease characterized by extreme microdontia, oligodontia, and abnormal tooth shape (including globular teeth, incisal notches and double tooth formation). Short roots with a variable pulp phenotype (including taurodontia and flame-shaped pulp), enamel hypoplasia and anterior open bite may also be associated.
Identifier: ORPHA:314721
Parent terms: is a Dentin dysplasia

Associated genes (1):
- SMOC2 (SPARC related modular calcium binding 2): disease-causing germline mutation(s), PMID:22152679
